Gene set: pulmonary artery smooth muscle cell line
Species: Homo sapiens
Database: Harmonizome dataset TISSUES Text-mining Tissue Protein Expression Evidence Scores
Set type: tissue
Association: protein-tissue associations from automated text-mining of biomedical literature
Measurement: association by text-mining

Genes (14):
BMP6, BMPR2, SERPINA4, FOSB, HSD11B2, BMP7, NR3C2, BMP4, MAPK3, EDNRA, MAPK8, BMP2, PPARG, PCNA
